Organism: Homo sapiens
Source: KEA3, Cheng.PPI library
Content: binding partners compiled by Cheng and colleagues

Interacting proteins (16):
- SYK (spleen associated tyrosine kinase)
- EP300 (EP300 lysine acetyltransferase)
- MAPK8IP2 (mitogen-activated protein kinase 8 interacting protein 2)
- PRKCE (protein kinase C epsilon)
- ATP5F1A (ATP synthase F1 subunit alpha)
- EEF2K (eukaryotic elongation factor 2 kinase)
- SRC (SRC proto-oncogene, non-receptor tyrosine kinase)
- BTK (Bruton tyrosine kinase)
- PDPK1 (3-phosphoinositide dependent protein kinase 1)
- KAT2B (lysine acetyltransferase 2B)
- RPS6 (ribosomal protein S6)
- NEDD4L (NEDD4 like E3 ubiquitin protein ligase)
- IKBKG (inhibitor of nuclear factor kappa B kinase regulatory subunit gamma)
- CSNK2B (casein kinase 2 beta)
- COASY (Coenzyme A synthase)
- MTOR (mechanistic target of rapamycin kinase)

Kinase: RPS6KB2 (ribosomal protein S6 kinase B2)
